hydrogen sulfide
Homo sapiens, DSigDB

Evidence: text mining of abstracts

Genes named with it (181):
- ACO1: PMID 22813754, 20436681, 21926174, 21984793, 22200491, 21570952
- ABCA1: PMID 21555999, 22039489, 24489350, 23157314, 23912965, 23877364
- PLXNA3: PMID 23152380, 23331002, 21675592, 20013763, 23811127, 20936830
- PDXP: PMID 20699011, 20148960, 22102027, 23025503, 24426079, 21908622
- BBS9: PMID 22396951, 24657146, 20156418, 21438161, 24281108, 23062438
- CBX8: PMID 24636908, 24518308, 24518308, 22005276, 21501578, 21421237
- ACE: PMID 23019066, 20360313, 24461311, 24501330, 21186397, 23232842
- EDN1: PMID 23143058, 23143058, 23518685, 23518685, 23439373, 22652374
- PRDX1: PMID 25020380, 23904600, 25020731, 23043860, 24450625, 22102027
- CFB: PMID 22442932, 24677660, 24842544, 24340018, 24150813, 24948285
- ACSM3: PMID 20092349, 24784348, 24347398, 24387165, 23390290, 21585336
- TYR: PMID 21265042, 22068690, 20601102, 22996819, 24917394, 22728921
- ADCY8: PMID 20360313, 23902972, 24373846, 21940660, 19898983, 24754330
- GINS1: PMID 25077355, 21179962, 21073473, 22228551, 22092084, 22092084
- P4HB (prolyl 4-hydroxylase subunit beta): PMID 20677743, 20442408, 20551379, 24094038, 23116667, 24846406
- BTF3P11: PMID 24200305, 22634334, 22791808, 23192567, 21397686, 23274001
- REXO1L1P: PMID 23546420, 22404488, 24780231, 21183971, 23530437, 21412047
- MMVP1: PMID 21080067, 22070093, 24948226, 24447463, 24949720, 24456905
- NFS1: PMID 20889968, 22689995, 23946486, 23593335, 24971490, 24045011
- LYZ: PMID 22329242, 22695232, 21661057, 22197395, 19950134, 23694751
- AURKB: PMID 22264160, 20587772, 19836886, 22319269, 21926174, 21926174
- GCLM (glutamate-cysteine ligase modifier subunit): PMID 24251576, 20199621, 21186348, 21050138, 20304643, 23201461
- GCK (glucokinase): PMID 21738524, 20022138, 24932680, 20374528, 23843582, 23025405
- CALCA: PMID 22036959, 23418783, 22721614, 24948261, 23293810, 24824948
- ATP1B1: PMID 21722645, 24144006, 24144006, 19609573, 19609573, 20507177
- GPSM3: PMID 20392046, 23205597, 22849141, 22762530, 20429581, 20052980
- ATP8A2: PMID 21747806, 20133662, 22264160, 20658193, 21890695, 22653377
- ACKR5: PMID 20092409, 23000765, 21478003, 24607130, 23123706, 24284510
- F9: PMID 21146976, 22483358, 23039103, 20347294, 22981831, 22482529
- PON2: PMID 21910371, 21044882, 22843253, 23376056, 24024670, 24170778
- DECR1: PMID 22557999, 22404488, 23589874, 21376011, 24560815, 24066151
- EPHB2: PMID 23732363, 20430109, 22460462, 24778456, 23877364, 22646666
- HPD: PMID 21513520, 20047069, 22482529, 24444081, 20175144, 21853977
- ROS1: PMID 23896375, 22304730, 19754673, 21175348, 20004200, 24678036
- TP53: PMID 21809637, 21462292, 21472523, 21472523, 22368256, 20232326
- HERC2: PMID 21731892, 20601102, 22182490, 23009931, 23892355, 21654078
- CYLD: PMID 23165242, 24266340, 21528143, 21411917, 20637542, 23749127
- NOC2L: PMID 23549590, 22992474, 22712468, 22302088, 23589345, 20233648
- CYGB: PMID 21863858, 23348501, 21415250, 21381758, 23371965, 24813265
- CASP8: PMID 19602115, 23992829, 19548012, 21419294, 20476886, 20944144
- CXCR1: PMID 22120416, 21329392, 23980549, 20063063, 20419216, 20518480
- ACHE: PMID 22421347, 24418813, 23247285, 24041203, 22381367, 20143889
- PRPH (peripherin): PMID 20508286, 20135153, 21175961, 20060433, 22496367, 20213443
- CCT4: PMID 21555571, 21128661, 22823179, 22092787, 25020005, 24623392
- CSF2RA: PMID 21763345, 20015068, 22111064, 21182845, 24379783, 22570497
- EREG: PMID 21183297, 21665524, 20043673, 24011929, 21132188, 24992916
- TAOK1: PMID 23591335, 22244329, 20828607, 24269241, 23249427, 21572963
- POLD4: PMID 19969459, 21297080, 21161531, 24489350, 23057778, 24445453
- CASP3: PMID 23392938, 20615463, 23496767, 22381354, 23479079, 22485212
- PRDX2: PMID 22791135, 24561588, 24427951, 20036031, 21169450, 22283708
- MTR (5-methyltetrahydrofolate-homocysteine methyltransferase): PMID 22696679, 23387344, 19798466, 21539330, 22677204, 23964713
- TRAPPC9: PMID 20473559, 22868476, 21708466, 22146816, 21438706, 21552636
- DSTN: PMID 20955713, 24077948, 24077948, 22634334, 23022873, 20210649
- GET3: PMID 23328265, 23428891, 23180220, 21988475, 24948247, 23144183
- AGTR1: PMID 23591875, 23783584, 24160871, 24117248, 23477661, 24183425
- TAS2R62P: PMID 24948249, 20924059, 22852582, 24811616, 20003074, 24412510
- IL10: PMID 21055229, 23267760, 21337541, 23122581, 24314016, 23123706
- HEBP1 (heme binding protein 1): PMID 21980473, 20446769, 24667599, 24672634, 24672634, 23742639
- PMP2: PMID 21591645, 20094669, 21394869, 23429519, 20803743, 23485304
- CASP9: PMID 19602115, 21967570, 21701688, 22368256, 19548012, 21419294
- TNF: PMID 21227676, 19951006, 23132416, 20143889, 20143889, 22817838
- PLCB4: PMID 24263955, 20802462, 23642142, 20052980, 24983998, 20159940
- ETHE1: PMID 24635494, 22903887, 22229551, 22020834, 22786886, 23800285
- GLRX (glutaredoxin): PMID 21086077, 24377422, 24522867, 24522867, 23549272, 23416063
- JUP: PMID 22458451, 23500607, 20559852, 24948248, 24839213, 20948290
- AHCY: PMID 23083214, 22209966, 22192797, 24839213, 21297920, 21703291
- NDUFA5: PMID 20708342, 22510388, 21617578, 21965575, 23921469, 24580848
- PRSS3 (serine protease 3): PMID 20831346, 24743420, 20530483, 20806405, 23107545, 20143804
- SLC26A1 (solute carrier family 26 member 1): PMID 20460185, 24068299, 24884748, 24119307, 23482871, 20219830
- RGS6: PMID 24909614, 20615463, 21827172, 22248862, 21963991, 24256207
- MPO (myeloperoxidase): PMID 20521627, 24129741, 20139188, 21298302, 20675490, 22112510
- ATP1A3: PMID 21800620, 21486066, 20210649, 20091745, 22105604, 21381664
- EMCN: PMID 23846286, 23425865, 23425865, 21859137, 21684742, 21931721
- ISYNA1: PMID 23127359, 23916820, 24140888, 23359814, 24117202, 24063605
- GTF2A1L: PMID 24729261, 20813125, 23886008, 22017173, 23867748, 24946144
- DAND5: PMID 22244329, 22133746, 22360859, 21618058, 21618058, 20000369
- SLC17A5: PMID 23566372, 21993543, 22468877, 23930863, 23000765, 23812249
- HBB: PMID 21706086, 23439662, 23737180, 22741609, 21298302, 21298302
- CDT1: PMID 20641079, 20140680, 21561400, 21561400, 20029959, 24692704
- DNER: PMID 21674080, 25055699, 20141214, 22966558, 22835768, 21269768
- HSD11B1: PMID 22989474, 21044882, 20889503, 22230474, 21746906, 23709379
- PRDX5: PMID 20397034, 25033556, 24351040, 20947183, 23149817, 19840868
- HBG2: PMID 22352728, 23361075, 21297080, 21216341, 21268821, 20705081
- SNRPB: PMID 22521797, 23434579, 23530340, 24149113, 24373982, 22492166
- MMP9: PMID 22370005, 22370005, 22125673, 24849440, 23632630, 23632630
- TUBE1: PMID 20466146, 22750107, 24909641, 21974954, 22470304, 24239783
- LEP: PMID 24687304, 23808525, 24475175, 21569027, 23154184, 22746298
- GLI2: PMID 23526806, 23591335, 23228674, 20091745, 23918470, 20061650
- MRFAP1: PMID 22470131, 23376828, 21131483, 23603896, 22295533, 21845860
- CLSTN2: PMID 24647180, 23504874, 24956791, 23771150, 24041772, 23136124
- CBS: PMID 23013028, 22645979, 24491430, 21275897, 19570733, 21468082
- TRPA1: PMID 22785020, 24202912, 24036365, 21658433, 23413359, 24948219
- HLP: PMID 24016712, 20307514, 22271348, 20530221, 24336065, 20825217
- VTRNA1-1: PMID 22884438, 21658433, 20806405, 22641084, 23071662, 21931742
- CSH1: PMID 24035339, 23538448, 22253009, 22932316, 21269249, 23246394
- F3: PMID 21069147, 21613679, 20233648, 24967680, 22795218, 22016365
- SETD2 (SET domain containing 2, histone lysine methyltransferase): PMID 21980473, 24100226, 20823573, 19889840, 22781035, 22513461
- SLC7A1: PMID 24667888, 22327943, 24262751, 21145315, 25101960, 20722937
- PSMA7: PMID 24238799, 23981254, 23420583, 21629922, 23436386, 23072332
- SOD1: PMID 20052996, 20052996, 21632538, 21420930, 23784934, 24634066
- CYP2B6: PMID 22460919, 21930013, 21415250, 21103422, 21381758, 20307514
- ALB: PMID 22587567, 19731017, 22443118, 22223182, 20831346, 24813953
- GJA1: PMID 22911720, 21476750, 23264646, 24625320, 23834247, 23030463
- APP: PMID 21648462, 24752097, 20692829, 25045890, 24412510, 24412510
- SARS2: PMID 21161974, 20073460, 20401893, 21387053, 21531612, 23774192
- PGP (phosphoglycolate phosphatase): PMID 19602115, 23344930, 23760002, 23670730, 19602114, 20695460
- TXN: PMID 21029308, 23017013, 22911720, 22149235, 22746677, 20353251
- HSPA4: PMID 24283212, 23946486, 23736079, 22431597, 21801715, 24930758
- IL6: PMID 23290530, 20938376, 20083497, 23064609, 24927331, 21185738
- LDHA (lactate dehydrogenase A): PMID 20957002, 25020731, 20158444, 23001398, 23955422, 24206765
- INS: PMID 22011470, 20191298, 22229673, 22115350, 21697300, 24853397
- UBL4A (ubiquitin like 4A): PMID 21609775, 21609775, 21194179, 24873914, 22963715, 24064327
- BCL2: PMID 22238507, 23240504, 24758901, 21902562, 23344930, 23020085
- SLC2A1 (solute carrier family 2 member 1): PMID 24164881, 22340157, 19851840, 20067586, 21235456, 20473379
- KSR1: PMID 22939606, 23670808, 22399180, 19666811, 22798649, 20400665
- OPTN (optineurin): PMID 21938919, 19932683, 22557999, 23184367, 21809637, 20542117
- CSN2: PMID 23726423, 20082809, 20082809, 20845927, 21048861, 24146974
- KRIT1: PMID 20734113, 23106551, 21255668, 24069359, 22325880, 21594273
- GSTK1: PMID 23229743, 23907727, 20097269, 21778235, 24122449, 21949013
- SLC25A16: PMID 23918327, 22957513, 23438263, 23697650, 23807666, 20127874
- MAPK3: PMID 22842066, 22186034, 21104457, 23471964, 21800153, 21161531
- VSIG2: PMID 20508286, 23122812, 21275897, 24896355, 24911088, 20577128
- CYREN (cell cycle regulator of NHEJ): PMID 24097009, 19690077, 23281651, 20533827, 22053238, 24960226
- SLC25A20: PMID 25076526, 23641873, 21603936, 23080150, 23821932, 22512905
- AATF: PMID 21964765, 24757309, 23800997, 22345876, 23047022, 25098113
- SGSM3: PMID 23141647, 20523266, 23266177, 21866187, 24873153, 21395545
- NPHS1: PMID 24974867, 23392938, 23031538, 21436138, 20164364, 24532367
- COX8C: PMID 23388070, 20812865, 23945937, 21756233, 21865440, 21275896
- SUOX: PMID 22608526, 24884723, 21142117, 23134059, 22057690, 24387640
- PPT1: PMID 20821645, 21069935, 19950134, 22175275, 19663805, 23903007
- ICAM1: PMID 23458967, 22333058, 22333058, 24948259, 23676335, 23676335
- AGT: PMID 21861055, 20360313, 21186397, 22554686, 23232842, 22214747
- CYCS: PMID 21221443, 19602115, 24398520, 21074551, 22569094, 23701547
- PVALB: PMID 23425699, 20858204, 22677779, 20518703, 20572183, 20047515
- XDH: PMID 23214194, 23310928, 24330104, 23316304, 24469450, 22907303
- LHX2: PMID 21594712, 21462972, 21630650, 24163008, 22245415, 22659401
- SCD: PMID 22265544, 22538469, 23848531, 21168139, 21820408, 20132882
- STAT3: PMID 23043559, 24180631, 22948409, 24402583, 24063605, 24063605
- DIANPH: PMID 22149162, 23324103, 22872231, 22652374, 20427475, 21208996
- HSD17B6: PMID 20133662, 22992749, 22067608, 24446451, 20675490, 22653377
- VEGFA: PMID 21227676, 23675260, 23589874, 21875664, 20823573, 24813672
- PHETA1: PMID 24313296, 21710316, 24205191, 21321313, 21321313, 22209966
- ACP1 (acid phosphatase 1): PMID 24328688, 24450625, 23978514, 24111825, 21547913, 22169477
- PTPN1: PMID 20236928, 20236928, 23808525, 21960108, 21960108, 22169477
- NONO: PMID 23069751, 23798702, 22040142, 22874433, 22978631, 24032038
- NOX4: PMID 22145974, 22406319, 21896730, 20160535, 24896242, 24494201
- TLR4: PMID 21910595, 23877364, 23446148, 21289528, 21289528, 25024795
- HMOX1: PMID 23852531, 23852531, 20938376, 21473819, 22431362, 20471992
- DTNB: PMID 20544959, 23062438, 21280023, 24316317, 20639676, 23583909
- PTEN (phosphatase and tensin homolog): PMID 23646934, 24251957, 23695273, 24622975, 24776750, 23030661
- KDR (kinase insert domain receptor): PMID 20447550, 22768028, 24180631, 24948267, 24948267, 24482798
- FXN: PMID 23839945, 23463383, 20889968, 22200491, 24971490, 23169664
- RNASEH2A: PMID 20943958, 21554949, 22981381, 22981381, 21381664, 24444438
- KEAP1: PMID 23719925, 21384861, 22558124, 22558124, 23878621, 23878621
- MINDY3: PMID 22106096, 23647428, 20133749, 22196020, 22276570, 23627619
- AKR1B1: PMID 21853986, 23231821, 21800321, 24580848, 24580848, 22310774
- APRT: PMID 23324858, 20684246, 24970226, 24508566, 24948275, 20139187
- FN1: PMID 21073985, 22200376, 23675473, 24342608, 24699624, 22652374
- TYRP1: PMID 23572589, 20300859, 24742360, 23413359, 24726192, 22641084
- CYP2C8: PMID 24782221, 22239545, 24583333, 24016712, 24016712, 23530437
- PTGS1: PMID 24815812, 24815812, 22366248, 24948243, 20120018, 20128814
- CP: PMID 21546426, 21964765, 23724877, 23105888, 24773038, 21478003
- RYR1: PMID 24949911, 23282150, 23282150, 22508960, 20471964, 20471964
- LYRM4: PMID 20442400, 20889968, 24045011, 20873749, 24217246, 24086138
- MSTO1: PMID 20191298, 22131987, 24051007, 22336353, 21666033, 21275894
- MMP2: PMID 22125673, 22200376, 22200376, 24849440, 21233344, 22015639
- FEZF1 (FEZ family zinc finger 1): PMID 24491680, 24215568, 21412047, 24588385, 24846406, 23349099
- DHFR: PMID 22405697, 24374752, 24658667, 23746849, 23587562, 23733596
- GPX1: PMID 23461015, 22327943, 21389200, 23496767, 20397845, 22059718
- WDTC1: PMID 23821932, 20883787, 23902972, 23333622, 20457661, 20684246
- IRF6: PMID 20083497, 20828607, 24699445, 21601408, 22037283, 23267760
- PAH (phenylalanine hydroxylase): PMID 23816454, 21428391, 21122895, 24631616, 23589270, 22244141
- DDR2: PMID 23681816, 21492403, 20709838, 21391915, 22016355, 23193672
- LCN1: PMID 21888232, 22033355, 23133616, 23133616, 23511057, 20544746
- CMPK1: PMID 21710528, 24534839, 19913355, 23095371, 19879673, 24254653
- PPARG (peroxisome proliferator activated receptor gamma): PMID 20476551, 22842066, 20447550, 22419888, 24948230, 24948225
- CTSH: PMID 21295887, 24206355, 21267493, 20639698, 22571165, 23540644
- RHO (rhodopsin): PMID 22628536, 22513461, 20559692, 22808324, 21937432, 24451906
- ST3GAL4: PMID 23602110, 22730323, 22646693, 21394483, 21718679, 21208996
- NFKB2: PMID 22333058, 24948259, 21967570, 22982226, 21838782, 21328993
- SIRT1 (sirtuin 1): PMID 23297346, 24729176, 22316301, 24849440, 22657837, 23755229
